Cgs-9895
Homo sapiens, DSigDB

Evidence: PubChem bioassay activity

Targets (1):
- BRCA1 (BRCA1 DNA repair associated): Potency 14.1254 uM
